Relations of Homo sapiens PLPBP in MSigDB transcription factor motif sets, through Pathway Commons

PLPBP has its expression controlled by E4F1; JUN; PAX3; SP1; YY1.